# Cranioectodermal dysplasia

Organism: Homo sapiens
Source: DisGeNET, all sources
Class: Disease or Syndrome

Score 0.1 to 0.3 (5):
WDR35 IFT122 WDR19 IFT43 IFT140

Score below 0.1, mostly text-mined (6):
- TGFB1 (transforming growth factor beta 1)
- ATD (asphixiating thoracic dystrophy (chondroectodermal dysplasia-like syndrome))
- DPH1 (diphthamide biosynthesis 1)
- IFT52 (intraflagellar transport 52)
- TULP4 (TUB like protein 4)
- SPAG17 (sperm associated antigen 17)

UMLS: C4551571
